Organism: Homo sapiens
Source: Harmonizome dataset DisGeNET Gene-Disease Associations
Set type: disease
Association: gene-disease associations curated from genetic association studies
Measurement: genetic association by data aggregation from genome-wide association and other genetic association studies

Genes (24):
- SMUG1 (single-strand-selective monofunctional uracil-DNA glycosylase 1)
- IL6 (interleukin 6)
- DEF6 (DEF6 guanine nucleotide exchange factor)
- STAT1 (signal transducer and activator of transcription 1)
- ACR (acrosin)
- DMP1 (dentin matrix acidic phosphoprotein 1)
- CD74 (CD74 molecule)
- IL23A (interleukin 23 subunit alpha)
- HLA-B (major histocompatibility complex, class I, B)
- TRAPPC9 (trafficking protein particle complex subunit 9)
- IL17A (interleukin 17A)
- PHEX (phosphate regulating endopeptidase X-linked)
- ESR1 (estrogen receptor 1)
- RPS19 (ribosomal protein S19)
- TSPO (translocator protein)
- SERPINB1 (serpin family B member 1)
- ACAD8 (acyl-CoA dehydrogenase family member 8)
- NCF1 (neutrophil cytosolic factor 1)
- IGF1 (insulin like growth factor 1)
- MEFV (MEFV innate immunity regulator, pyrin)
- CNTN3 (contactin 3)
- ENPP1 (ectonucleotide pyrophosphatase/phosphodiesterase 1)
- CRP (C-reactive protein)
- TNF (tumor necrosis factor)

Gene set: Enthesitis
Link: https://www.disgenet.org/browser/0/1/0/C1282952
